Organism: Rattus norvegicus
Source: Rat Genome Database disease ontology annotations
Evidence codes: ISO sequence orthology

Genes annotated directly (4):
- Cd68 (Cd68 molecule): ISO PMID:22050913
- Fgfr3 (fibroblast growth factor receptor 3): ISO PMID:28359267
- Myc (MYC proto-oncogene, bHLH transcription factor): ISO from CTD PMID:25277525
- Spa17 (sperm autoantigenic protein 17): ISO PMID:31218705

Disease: Merkel cell carcinoma
A skin carcinoma that is characterized by the presence of a trabecular glandular architectural pattern.
Identifier: DOID:3965
Synonyms: Merkel cell cancer; Merkel cell tumor; Merkle tumors; trabecular adenocarcinoma; trabecular carcinoma
Parent terms: is a neuroendocrine carcinoma; is a skin carcinoma; is a Polyomavirus Infections; is a Tumor Virus Infections
